Organism: Candida albicans SC5314
Source: Candida Genome Database phenotype annotations

Genes whose perturbation gives this phenotype (3):
- LYS1 (saccharopine dehydrogenase (NAD+, L-lysine-forming)): unspecified, unknown ploidy, classical genetics PMID:1429460
- LYS2 (L-aminoadipate-semialdehyde dehydrogenase): unspecified, unknown ploidy, classical genetics PMID:2050413; null, homozygous diploid, classical genetics PMID:10647122
- LYS4 (homoaconitate hydratase): null, homozygous diploid, classical genetics PMID:24898203

Phenotype: auxotrophy (L-lysine)
Parent terms: is a auxotrophy
